response to thyroid hormone
Mus musculus, miEAA, miRPathDB GO Biological process mature

microRNAs (12):
- mmu-miR-23b-3p
- mmu-miR-449a-5p
- mmu-miR-511-5p
- mmu-miR-135b-5p
- mmu-miR-23a-3p
- mmu-miR-135a-5p
- mmu-miR-532-5p
- mmu-miR-34c-5p
- mmu-miR-449b
- mmu-miR-34a-5p
- mmu-miR-449c-5p
- mmu-miR-582-5p
